Gene list: map2k5
Organism: Homo sapiens
Source: Harmonizome dataset GeneRIF Biological Term Annotations
Set type: biological term
Association: gene-biological term associations from literature-supported statements describing functions of genes
Measurement: association by literature curation
mitogen-activated protein kinase kinase 5. The protein encoded by this gene is a dual specificity protein kinase that belongs to the MAP kinase kinase family. This kinase specifically interacts with and activates MAPK7/ERK5. This kinase itself can be phosphorylated and activated by MAP3K3/MEKK3, as well as by atypical protein kinase C isoforms (aPKCs). The signal cascade mediated by this kinase is involved in growth factor stimulated cell proliferation and muscle cell differentiation. Three alternatively spliced transcript variants of this gene encoding distinct isoforms have been described. [provided by RefSeq, May 2011] (NCBI Entrez Gene Database, 5607)

Genes (2):
MAP2K5, MIR330
